hsa-miR-891b
Homo sapiens, Harmonizome dataset TargetScan Predicted Conserved microRNA Targets

Link: http://www.targetscan.org/cgi-bin/targetscan/vert_70/targetscan.cgi?mirg=hsa-miR-891b
Set type: microRNA
Association: target gene-microRNA associations predicted using conserved miRNA seed sequences
Measurement: association by computational motif search

Genes (305):
ARMCX5, FMR1, MAGED4B, MAGED4, C8orf34, ITGA2, MARCHF2, NMNAT2, CHRDL2, BCAP29, EPHA2, BAG3, SH3BP4, FRMD4A, CALM2, TOMM70, SH3GLB1, SEM1, SNRK, ZBTB44, AEBP2, LRRC8C, ZC3H6, PTPN12, RMND5A,
ZNRF2, DKK3, TNRC6B, ZNF207, TMSB15B, GNRH1, PRDM13, FOXO3, MIP, CDC6, CCDC88A, KIAA1671, DAZAP2, UBE2D3, ATP8B2, RASSF8, FAM110B, MAFB, HMGB1, RIMS2, RAPGEF2, MOG, STOM, FAM220A, EYA4,
GAREM1, LDLRAD4, NRXN3, PIK3R1, LONRF1, SNAP23, PFN2, FNBP1L, NFYA, MYBL1, MED13, VPS36, BHLHE41, PPP1R3A, EGFR, CBFB, TRIM59, MARCHF7, COBL, CPEB1, KIAA1549, TMEM106B, THBS2, PDLIM5, PRKAR1A,
DSCC1, GDI1, CTNNA1, CDK17, CD2AP, RAB43, MORF4L2, LOC100506422, ISY1-RAB43, DCP2, ANTXR1, ZFAND5, PDK4, FBXO30, SPRTN, MAP1LC3B, PPM1D, B3GNT9, BCAS1, DMXL1, NEK7, FXR1, PTPN14, NUP153, RNF44,
PPTC7, EGLN1, CCDC6, BAZ1B, SUFU, BTRC, PPIL6, DCUN1D5, RALGPS1, TSNAX, RASAL2, ZMYM2, BORA, PRR14L, FBXW7, MEX3C, MIER3, PSMB2, CAV1, SLC12A5, SYT11, JADE1, TOX, ABHD17B, SORL1,
NUFIP2, INHBB, SORBS2, MYT1L, AKAP19, GLIS2, FOXN3, BTG3, NSF, SLC12A2, PPP1R12A, ETV6, PTGER4, RAPGEF5, EPAS1, ZNF146, TMEM121B, SIRPA, SIAH1, SLC35C1, TCF7L1, PCDH18, PRPSAP2, H3-3B, SEPTIN10,
PTAR1, RNF10, U2SURP, APPBP2, RILPL1, ACVR2B, ABCC4, SLC8A2, SCD5, TAF11, RC3H1, ARPC2, INSR, TP63, UBFD1, FAM171B, ALKBH5, DDAH1, TLK2, KAT6B, SHOC2, DMRT1, ESRRG, NSFL1C, NOVA1,
RALGPS2, SPAST, QKI, SNTB1, PPFIBP1, CLCN5, USH1G, SKP1, GJC1, XPOT, DLG2, CEP128, GLDN, NFYB, VEGFD, LARP1, TRAPPC10, VAPA, PPP3CB, HERC3, WNT2B, HDGFL3, AGO3, STRN3, POLR3H,
WIPF1, CDH6, PITX1, TSHZ1, CSDE1, C1orf198, GPR85, TCF12, METTL8, NRIP1, JMJD7, STIMATE, VEZF1, RIN2, PRPF40A, EDEM3, INO80D, PCDH9, KCNB1, KCNC4, RBM12, ZNF644, ERBB4, YTHDC1, SET,
NFIB, EPB41, PPP2R3A, DENND10, TSC22D3, DPY19L3, KCTD2, SMAD4, CHMP3, NPNT, RNF103-CHMP3, RUNX1, EPHA7, CCER1, CTTNBP2NL, ONECUT2, PRKAA1, FOXP1, DNAJC3, MAP2, KPNA6, FAM222B, PRTG, FHL1, SDC2,
PDS5B, TET3, ATRX, LINC02898, ARL8A, SLC30A6, TFRC, TAB3, PSEN1, DDX3X, NCKAP5L, PODXL, SRSF3, KPNA4, GIGYF1, POU2F1, SEMA5A, ADAMTS5, DLG3, PHLDA1, BCL11A, PLA2G12A, PRP4K, STRN, CPEB2,
ST6GAL2, ATRNL1, LMO4, TNRC6C, TCF4, CREBRF, CCDC50, SAMD4A, KCNJ10, RPRD1A, KLHL3, LPGAT1, CHML, KDM5A, ARID5B, UBL3, LCOR, ANTXR2, ETV1, USP37, EIF5, WNK3, CPD, NAV1, DDHD1,
MLLT6, PGR, VPS53, ZNF148, SRF
